antigen processing and presentation of exogenous peptide antigen via mhc class ii
Homo sapiens, Harmonizome dataset GO Biological Process Annotations

The process in which an antigen-presenting cell expresses a peptide antigen of exogenous origin on its cell surface in association with an MHC class II protein complex. The peptide antigen is typically, but not always, processed from a whole protein. (Gene Ontology, GO_0019886)

Link: http://amigo.geneontology.org/amigo/term/GO:0019886
Set type: biological process
Association: gene-biological process associations from curated gene annotations
Measurement: association by literature curation

Genes (91):
AP1S3, HLA-DRB5, AP1B1, DYNLL2, AP2M1, HLA-DMB, DYNC1LI2, SEC24B, HLA-DPA1, KIF4A, TRAF6, UNC93B1, AP1M2, SPTBN2, DCTN2, DYNC1I1, SH3GL2, CLTC, KIF22, DCTN1, HLA-DOB, DYNLL1, KIFAP3, SAR1B, CTSL,
SEC24C, SEC31A, DCTN4, KIF3A, DNM2, CTSF, SEC13, SEC24D, KIF11, AP1G1, DCTN5, DCTN6, CENPE, HLA-DRB1, KLC2, KIF2C, ACTR1A, HLA-DQB2, CTSS, KLC1, KIF26A, HLA-DRB3, OSBPL1A, SEC23A, SEC24A,
KIF23, AP2A1, AP1S2, FCER1G, AP2S1, ACTR1B, HLA-DQA2, RAB7A, HLA-DQB1, AP2A2, CLTA, DYNC2LI1, DYNC1I2, AP1S1, CTSD, RACGAP1, AP2B1, DCTN3, HLA-DRB4, CD74, CTSV, RILP, CTSE, ARF1, AP1M1,
KIF3B, KIF15, HLA-DRA, IFI30, DYNC1H1, KIF5A, HLA-DOA, CANX, KIF18A, DYNC2H1, KIF2B, KIF3C, LGMN, HLA-DPB1, KIF2A, KIF4B
